# Class C/3 (Metabotropic Glutamate/Pheromone Receptors) R-HSA-420499

Organism: Homo sapiens
Source: Enrichr library Reactome 2022
Set type: genes taking part in a curated pathway
Resource: https://reactome.org/download-data

Genes (40):
TAS2R1, GABBR2, TAS2R42, TAS2R60, TAS2R16, TAS2R45, TAS2R50, TAS2R5, TAS2R13, GRM1, TAS2R4, TAS2R41, TAS2R30, TAS2R9, TAS1R1, TAS2R39, TAS1R2, TAS2R40, TAS2R46, TAS2R3, GRM6, UBD, TAS2R8, TAS1R3, GRM7,
TAS2R43, GRM4, CASR, TAS2R14, TAS2R38, GPRC6A, TAS2R7, TAS2R10, TAS2R20, GRM5, GRM8, TAS2R19, TAS2R31, GRM3, GRM2
